Organism: Mus musculus
Source: miEAA, miRTarBase mature

microRNAs (16):
- mmu-miR-1896
- mmu-miR-1933-3p
- mmu-miR-297b-3p
- mmu-miR-3113-5p
- mmu-miR-3473c
- mmu-miR-3473d
- mmu-miR-466a-3p
- mmu-miR-466d-3p
- mmu-miR-466e-3p
- mmu-miR-466l-3p
- mmu-miR-466n-3p
- mmu-miR-467g
- mmu-miR-669f-3p
- mmu-miR-669m-3p
- mmu-miR-674-5p
- mmu-miR-686

microRNA set: Slc22a15
